microRNA set: C-X-C chemokine receptor activity (GO:0016494)
Species: Mus musculus
Database: miEAA, GO Annotations indirect mature

microRNAs (23):
mmu-miR-3471 mmu-miR-1933-3p mmu-miR-673-5p mmu-miR-27b-3p mmu-miR-101a-3p mmu-miR-205-5p mmu-miR-466g mmu-miR-3066-5p mmu-miR-509-5p mmu-miR-669n mmu-miR-129-2-3p mmu-miR-590-3p mmu-miR-3086-5p mmu-miR-3473d mmu-miR-712-5p mmu-miR-208a-5p mmu-miR-592-5p mmu-miR-219a-5p mmu-miR-27a-3p mmu-miR-434-3p mmu-miR-674-5p mmu-miR-453 mmu-miR-129-1-3p
